GO term: proteasomal ubiquitin-independent protein catabolic process
Species: Canis lupus familiaris
Database: Gene Ontology annotations
Description: The chemical reactions and pathways resulting in the breakdown of a protein or peptide by hydrolysis of its peptide bonds that is mediated by the proteasome but do not involve ubiquitin.
Identifier: GO:0010499
Parent terms: is a proteasomal protein catabolic process
Aspect: biological process
Evidence codes: IBA biological aspect of ancestor; IEA electronic annotation

Genes annotated directly (3):
- NFE2L2 (NFE2 like bZIP transcription factor 2): involved in, IEA
- ENC1 (ectodermal-neural cortex 1): involved in, IBA; IEA
- PSME4 (proteasome activator subunit 4): involved in, IEA
